anterior spermatheca
Caenorhabditis elegans, WormBase anatomy annotations

spermatheca in anterior gonad arm.

Identifier: WBbt:0005368
Parent terms: is a spermatheca; part of anterior gonad arm

Genes expressed here (1):
- glb-12 (GLOBIN domain-containing protein): WBPaper00048924

Genes expressed here: enriched, WBPaper00061651 (282):
act-4, icd-1, rps-15, rack-1, F17E9.4, rps-19, F43C9.2, K03B8.6, F55B11.2, cox-5A, pdi-2, rps-24, rpl-10a, sth-1, ndk-1, eef-1B.1, rpl-27A, mel-11, rpsa-1, F23H11.5, crt-1, Y49E10.29, T15B12.1, tsn-1, itm-2,
rps-11, K07A1.6, F22B5.6, rpl-36, inx-13, gmpr-1, emb-9, mlc-7, ttr-15, manf-1, rps-29, pkc-2, H41C03.3, D1086.6, rpl-18A, iff-2, Y94H6A.10, sel-9, Y62H9A.4, zyx-1, ufm-1, rplp-0, T25B2.2, rpl-14, cal-5,
ZK813.1, F25H5.8, Y69H2.3, hsp-43, W02D9.6, rps-12, rpl-13A, sucl-1, ule-5, rps-26, stha-3, tth-1, rps-14, C10B5.3, rab-1, lec-6, ttr-34, test-1, Y37D8A.19, ergi-2, acl-14, ZK930.2, ttr-51, trap-1, mlck-1,
toe-2, famk-1, C15H11.11, pugs-6, rps-7, sec-61.A, frm-4, cpn-1, atp-2, W03G11.2, dlc-1, H29C22.1, C28H8.14, F32A5.9, rpl-37.2, syx-6, spcs-2, ZK813.7, rps-25, Y57G11B.2, rps-28, sec-61.B, inx-12, lbp-9, F55C10.5,
rpl-23, trap-2, rpl-12, rpl-31, rps-20, R11H6.4, rpl-9, T23F2.5, F54F7.3, rpl-39, hsp-3, cpg-8, rpl-38, F27C8.2, B0353.1, rps-5, plp-1, rpl-32, rpl-6, mlp-1, rpl-37A, ubq-2, rps-17, rpl-10L, rps-27,
ttr-2, eef-1A.1, icd-2, T23B3.2, tat-2, M01A8.1, serp-1.1, C14F11.4, cyn-5, F19C6.2, Y79H2A.2, rps-23, F53E2.2, ipla-1, rpl-17, rpl-7, Y82E9BR.3, rpl-35, trap-4, arf-1, ret-1, K08D9.9, Y37D8A.16, R53.4, ZK813.2,
plpp-1.1, lmn-1, ule-3, F55B11.3, lev-11, F28H1.4, ssp-37, C36E6.8, ZK1128.7, bbln-1, C48B6.10, rps-3A, rpl-41.2, Y47G6A.15, rpl-37.1, C04H5.7, rps-15A, act-1, rplp-2.2, trap-3, gtnt-1, tram-1, eef-2, gly-12, lbp-6,
rpl-15, rps-4, ZC373.2, rps-21, ant-1.1, rpl-26, W02D9.7, F38B2.6, rmd-2, rpl-23A.2, rps-8, rpl-8, yop-1, ucr-2.2, sec-61.G, F23H12.3, Y62H9A.3, rpl-4, rps-27A, cnp-2, rpl-41.1, rps-2, D1086.11, linc-45, R06C1.4,
zig-11, F52A8.1, D1054.10, ivd-1, F15G9.1, ZK813.3, Y66A7A.7, klp-12, rpl-5, let-2, exc-6, F57C2.4, apl-1, rpl-3, ttr-42, rps-9, col-135, ftt-2, fkb-1, M03F4.6, rpl-21, act-3, lim-8, zig-9, aldo-2,
let-268, F43D2.6, lec-1, rps-3, mlc-4, Y57G11B.5, rpl-18, rpl-30, rps-18, dad-1, F31B12.3, atf-4, M04F3.4, dim-1, cpn-4, ostf-4, rpl-24, M02D8.2, rpl-34, rab-11.1, dyf-7, ajm-1, rpl-13, fau-1, rpl-22,
tba-4, arf-5, ephx-1, asb-2, rps-6, F53H4.2, rplp-2.1, cepr-104.2, nmy-1, snf-9, ttr-14, fkh-6, rpl-36A, pes-8, linc-41, pdi-1, cyn-7, pfn-2, rps-13, rpl-35A, rpl-11.2, T04F3.1, eef-1B.2, C40C9.3, rpl-28,
rps-10, nex-1, F07H5.3, imp-2, C50B8.6, F49E12.8, linc-21
